Organism: Drosophila melanogaster
Source: Alliance of Genome Resources curated wild-type expression

Genes expressed here (3):
- acj6 (abnormal chemosensory jump 6): (adult stage, in situ reporter) PMID:32314735
- kn (knot): (adult stage, in situ reporter) PMID:32314735
- twz (tiwaz): (adult stage, in situ reporter) PMID:32314735

Structure: lineage 23 secondary neuron
Any neuron that develops from neuroblast NB7-4 during the postembryonic phase of neurogenesis. These are all Notch OFF hemilineage neurons, as the Notch ON hemilineage is eliminated by apoptosis (Lacin et al., 2019). In the adult, these neurons are cholinergic (Lacin et al., 2019).
Identifier: FBbt:00048920
Synonyms: hemilineage 23B larval-born neuron; hemilineage 23B postembryonic neuron; hemilineage 23B secondary neuron; lineage 23 larval-born neuron; lineage 23 postembryonic neuron; lineage 23 secondary neuron
Parent terms: is a NB7-4 lineage neuron; is a Notch OFF hemilineage secondary neuron
